PD229741
Homo sapiens, Probes & Drugs

Targets (5):
- ALDH1A1 (aldehyde dehydrogenase 1 family member A1): biochemical pActivity 4.65
- KMT2A (lysine methyltransferase 2A): biochemical pActivity 4.65
- LMNA (lamin A/C): biochemical pActivity 4.9
- MEN1 (menin 1): biochemical pActivity 4.65
- SMN1 (survival of motor neuron 1, telomeric): biochemical pActivity 6.1
